Organism: Homo sapiens
Source: miEAA, NPInter precursor

microRNAs (1):
- hsa-mir-421

microRNA set: RIMKLB
